GO term: pyridoxamine phosphate oxidase activity
Species: Drosophila melanogaster
Database: Gene Ontology annotations
Description: Catalysis of the reaction: pyridoxamine 5'-phosphate + H2O + O2 = pyridoxal 5'-phosphate + NH4+ + H2O2. This activity can also oxidize pyridoxine 5'-phosphate to pyridoxal 5'-phosphate + H2O2.
Identifier: GO:0004733
Parent terms: is a oxidoreductase activity, acting on the CH-NH2 group of donors, oxygen as acceptor
Aspect: molecular function
Evidence codes: IBA biological aspect of ancestor; IEA electronic annotation; IMP mutant phenotype

Genes annotated directly (3):
- CG31473 (uncharacterized protein): enables, IEA; IBA
- CG15343 (uncharacterized protein): enables, IEA; IBA
- sgll (sugarlethal): enables, IMP PMID:24739647; IEA; IBA
